# cornea scarring

Organism: Mus musculus
Source: Mouse Genome Informatics, Mammalian Phenotype annotations of single-gene genotypes

appearance of fibrous tissue on the cornea after healing in response to injury

Genes whose perturbation gives this phenotype (9):
- Adam17 (a disintegrin and metallopeptidase domain 17): Adam17<woe>/Adam17<woe> PMID:20194968
- Cstb (cystatin B): Cstb<tm1Rm>/Cstb<tm1Rm> PMID:12934064
- Egfr (epidermal growth factor receptor): Egfr<Wa5>/Egfr<+> PMID:11929848
- Lmx1b (LIM homeobox transcription factor 1 beta): Lmx1b<Icst>/Lmx1b<+> PMID:11929848
- Nmf128: Nmf128/?
- nmf131: nmf131/nmf131
- Ppip5k2 (diphosphoinositol pentakisphosphate kinase 2): Ppip5k2<tm1b(EUCOMM)Wtsi>/Ppip5k2<tm1b(EUCOMM)Wtsi> PMID:38869368; Ppip5k2<tm1b(EUCOMM)Wtsi>/Ppip5k2<+> PMID:38869368; Ppip5k2<em1Yul>/Ppip5k2<em1Yul> PMID:38869368; 3 more
- Sirt6 (sirtuin 6): Sirt6<tm1Fwa>/Sirt6<tm1Fwa> PMID:28448551
- Tgfa (transforming growth factor alpha): Tgfa<tm1Unc>/Tgfa<tm1Unc> PMID:8477445; Tgfa<wa1>/Tgfa<wa1> PMID:13358719

Identifier: MP:0001316
Synonyms: corneal scarring; tunica cornea scarring
Parent terms: is a abnormal cornea morphology
